ALVOCIDIB
Homo sapiens, Enrichr library DGIdb Drug Targets 2024

Set type: protein targets of a drug or compound
Resource: https://dgidb.org/

Genes (10):
- CDK1 (cyclin dependent kinase 1)
- CDK9 (cyclin dependent kinase 9)
- CDK5 (cyclin dependent kinase 5)
- CDK6 (cyclin dependent kinase 6)
- CDK7 (cyclin dependent kinase 7)
- CDK10 (cyclin dependent kinase 10)
- CDK4 (cyclin dependent kinase 4)
- CDK3 (cyclin dependent kinase 3)
- CDK8 (cyclin dependent kinase 8)
- CDK2 (cyclin dependent kinase 2)
